# T-cell non-Hodgkin lymphoma

Organism: Rattus norvegicus
Source: Rat Genome Database disease ontology annotations
Evidence codes: IAGP association of genotype and phenotype; ISO sequence orthology

A non-Hodgkin lymphoma of T-cell lineage.

Genes annotated directly (31):
- Aicda (activation-induced cytidine deaminase): ISO PMID:20357822
- Akt1 (AKT serine/threonine kinase 1): ISO from CTD PMID:25658812
- Arid1a (AT-rich interaction domain 1A): ISO from CTD PMID:26192917
- Asxl3 (ASXL transcriptional regulator 3): ISO from CTD PMID:26192917
- Bcl6 (BCL6, transcription repressor): ISO from CTD PMID:15375218
- Cbx7 (chromobox 7): ISO PMID:17374722
- Cdkn1a (cyclin-dependent kinase inhibitor 1A): ISO PMID:16462758; ISO PMID:20369488
- Champ1 (chromosome alignment maintaining phosphoprotein 1): ISO from ClinVar PMID:23020937
- Ddx3x (DEAD-box helicase 3, X-linked): ISO from CTD PMID:26192917
- Egr1 (early growth response 1): ISO PMID:17420284
- Ep300 (EP300 lysine acetyltransferase): ISO from CTD PMID:26192917
- Fgfr1 (Fibroblast growth factor receptor 1): ISO PMID:19506298
- Hras (HRas proto-oncogene, GTPase): ISO from CTD PMID:29438700
- Ier3 (immediate early response 3): ISO PMID:14534530
- Il13 (interleukin 13): ISO PMID:19951958
- Il13ra2 (interleukin 13 receptor subunit alpha 2): treatment, ISO PMID:19951958
- Il17d (interleukin 17D): severity, ISO PMID:31244826
- Jak3 (Janus kinase 3): treatment, ISO PMID:24153015
- Kdm1a (lysine demethylase 1A): ISO from CTD PMID:29438700
- Kdm2b (lysine demethylase 2B): IAGP PMID:18250326
- Kdm4c (lysine demethylase 4C): ISO from CTD PMID:29438700
- Kmt2d (lysine methyltransferase 2D): ISO from CTD PMID:26192917
- Mga (MAX dimerization protein MGA): ISO from CTD PMID:26192917
- Plaa (phospholipase A2, activating protein): ISO from ClinVar PMID:16199547
- Pparg (peroxisome proliferator-activated receptor gamma): ISO from CTD PMID:17255338
- Rhoa (ras homolog family member A): ISO from CTD PMID:24584070
- Runx1 (RUNX family transcription factor 1): disease progression, ISO PMID:12499254
- Stat3 (signal transducer and activator of transcription 3): ISO from ClinVar PMID:24797340; ISO from CTD PMID:26192917
- Stat5b (signal transducer and activator of transcription 5B): ISO from CTD PMID:26192917
- Tmem260 (transmembrane protein 260): disease progression, ISO PMID:24831772
- Tp53 (tumor protein p53): ISO PMID:20369488; ISO from CTD PMID:26192917; ISO from CTD PMID:29438700

Further genes annotated to more specific terms (140):
Mcl1, Prkg1, Rc3h1, Akr1c3, Pdgfra, Csnk1a1, Chd3, Il2rg, Gpr183, Ifna1, Hmga1, Phf6, Kras, Brd9, B2m, Setd2, Smarca4, Tp73, Prdm1, Ezh2, Cflar, Bax, Nup98, Cd86, Cdkn2a,
Tert, Fbxw7, Cd274, Ptpn2, Cxcr4, Tal2, Tet2, Fyn, Stat4, Lyl1, Clu, Fas, Ccr7, Mapk1, Pten, Bcl10, Twist1, Vav1, Dnmt3a, Cdkn2b, Tnfsf8, Bcl2, Gata2, Tnfrsf8, Icos,
Cdkn1b, Sod2, Dot1l, Tyk2, Rnf20, Il10, Irf4, Gata3, Il4, Kmt2c, Cnot3, Cd68, Abcb1a, Ptpn11, Ccnd3, Spi1, Ccl20, Bcl11b, Ccr6, Tnfaip3, Lmo2, Hif1a, Cdkn2a_v2, Terf2, Crebbp,
Idh2, Zeb1, Rps6ka1, Prkcb, Lmo1, Braf, Cd28, Hsp90aa1, Tlx1, Notch1, Zfp36l2, Ifng, Il7r, Myb, Mir22, Atm, Tcl1a, Bmp6, Ikzf2, Rpl11, H19, Ctcf, Tnfrsf1b, Csnk2a1, Nbn,
Stat1, Jak1, Csnk2b, Il5, Ccl26, Birc5, Cdkn2a_v1, Nfkb2, Il6, Gpx3, Npm1, Foxp3, Junb, Il2, Cd163, Ctla4, Card11, Rpl5, Nras, Cd1d1, Plcg1, Ccr4, Rpl10, RT1-Bb, Rela,
Cntn2, Hnrnpa2b1, Cd80, Rb1, Nectin2, Mtor, Mycn, Havcr2, Alk, Il18, Tal1, Zeb2, Abcg2, Tgfb1, Prkcq

Identifier: DOID:0081312
Synonyms: T-Cell Lymphoma; T-Cell Lymphomas
Parent terms: is a non-Hodgkin lymphoma
Child terms with annotated genes: mature T-cell and NK-cell lymphoma (68); anaplastic large cell lymphoma (9); peripheral T-cell lymphoma (59); nasal type extranodal NK/T-cell lymphoma (9); T-cell acute lymphoblastic leukemia (92); Enteropathy-Associated T-Cell Lymphoma (2); T-Cell Lymphoma 1A (1); acute biphenotypic leukemia (2)
